Organism: Mus musculus
Source: miEAA, KEGG mature

microRNAs (262):
mmu-let-7a-5p, mmu-let-7b-5p, mmu-let-7c-5p, mmu-let-7d-5p, mmu-let-7e-5p, mmu-let-7f-5p, mmu-let-7g-5p, mmu-let-7i-5p, mmu-miR-101a-3p, mmu-miR-103-3p, mmu-miR-105, mmu-miR-106a-5p, mmu-miR-107-3p, mmu-miR-10a-5p, mmu-miR-10b-5p, mmu-miR-1187, mmu-miR-1194, mmu-miR-1195, mmu-miR-1198-5p, mmu-miR-1199-5p, mmu-miR-122-5p, mmu-miR-124-3p, mmu-miR-1249-3p, mmu-miR-1251-5p, mmu-miR-125a-3p,
mmu-miR-125a-5p, mmu-miR-125b-5p, mmu-miR-126a-3p, mmu-miR-129-1-3p, mmu-miR-129-2-3p, mmu-miR-132-3p, mmu-miR-133a-3p, mmu-miR-134-5p, mmu-miR-136-5p, mmu-miR-142a-3p, mmu-miR-146a-5p, mmu-miR-146b-5p, mmu-miR-149-5p, mmu-miR-150-5p, mmu-miR-155-3p, mmu-miR-155-5p, mmu-miR-15a-5p, mmu-miR-17-5p, mmu-miR-181a-5p, mmu-miR-181b-5p, mmu-miR-182-5p, mmu-miR-1839-5p, mmu-miR-185-5p, mmu-miR-187-3p, mmu-miR-188-3p,
mmu-miR-1894-5p, mmu-miR-1896, mmu-miR-1897-3p, mmu-miR-1927, mmu-miR-193a-3p, mmu-miR-193b-3p, mmu-miR-194-5p, mmu-miR-1946a, mmu-miR-1946b, mmu-miR-1953, mmu-miR-195a-5p, mmu-miR-1961, mmu-miR-1969, mmu-miR-196a-5p, mmu-miR-196b-5p, mmu-miR-1983, mmu-miR-199a-3p, mmu-miR-19a-3p, mmu-miR-19b-3p, mmu-miR-1a-3p, mmu-miR-1b-5p, mmu-miR-202-3p, mmu-miR-203-3p, mmu-miR-205-5p, mmu-miR-206-3p,
mmu-miR-208a-5p, mmu-miR-20a-5p, mmu-miR-20b-5p, mmu-miR-212-3p, mmu-miR-214-3p, mmu-miR-21a-5p, mmu-miR-22-3p, mmu-miR-223-3p, mmu-miR-23a-3p, mmu-miR-23b-3p, mmu-miR-24-3p, mmu-miR-26a-5p, mmu-miR-26b-5p, mmu-miR-27a-3p, mmu-miR-290a-3p, mmu-miR-290a-5p, mmu-miR-291b-3p, mmu-miR-292a-3p, mmu-miR-292a-5p, mmu-miR-296-3p, mmu-miR-297a-5p, mmu-miR-297b-3p, mmu-miR-297b-5p, mmu-miR-297c-5p, mmu-miR-298-5p,
mmu-miR-29a-3p, mmu-miR-29b-1-5p, mmu-miR-29b-3p, mmu-miR-29c-3p, mmu-miR-301b-3p, mmu-miR-3057-3p, mmu-miR-3058-5p, mmu-miR-3060-3p, mmu-miR-3064-5p, mmu-miR-3065-5p, mmu-miR-3068-5p, mmu-miR-3069-5p, mmu-miR-3075-5p, mmu-miR-3076-5p, mmu-miR-3077-3p, mmu-miR-3079-5p, mmu-miR-3082-3p, mmu-miR-3082-5p, mmu-miR-3085-3p, mmu-miR-3086-3p, mmu-miR-3087-3p, mmu-miR-3089-5p, mmu-miR-3095-5p, mmu-miR-3097-3p, mmu-miR-3097-5p,
mmu-miR-30e-5p, mmu-miR-31-5p, mmu-miR-3100-5p, mmu-miR-3102-3p, mmu-miR-3104-5p, mmu-miR-3106-5p, mmu-miR-3108-5p, mmu-miR-3109-3p, mmu-miR-3110-5p, mmu-miR-324-3p, mmu-miR-329-3p, mmu-miR-33-5p, mmu-miR-331-5p, mmu-miR-335-3p, mmu-miR-338-5p, mmu-miR-339-5p, mmu-miR-340-5p, mmu-miR-342-5p, mmu-miR-344d-3p, mmu-miR-344e-3p, mmu-miR-344f-3p, mmu-miR-3471, mmu-miR-3473a, mmu-miR-3473c, mmu-miR-3473d,
mmu-miR-3475-3p, mmu-miR-34a-5p, mmu-miR-34b-5p, mmu-miR-34c-5p, mmu-miR-350-3p, mmu-miR-351-5p, mmu-miR-3572-3p, mmu-miR-362-3p, mmu-miR-362-5p, mmu-miR-363-5p, mmu-miR-367-3p, mmu-miR-375-3p, mmu-miR-376c-3p, mmu-miR-377-3p, mmu-miR-378a-3p, mmu-miR-380-3p, mmu-miR-380-5p, mmu-miR-381-3p, mmu-miR-410-3p, mmu-miR-410-5p, mmu-miR-412-3p, mmu-miR-425-5p, mmu-miR-434-3p, mmu-miR-448-3p, mmu-miR-449a-5p,
mmu-miR-449b, mmu-miR-449c-5p, mmu-miR-450b-3p, mmu-miR-451a, mmu-miR-455-3p, mmu-miR-466a-3p, mmu-miR-466a-5p, mmu-miR-466b-3p, mmu-miR-466c-3p, mmu-miR-466d-3p, mmu-miR-466d-5p, mmu-miR-466e-3p, mmu-miR-466e-5p, mmu-miR-466f-3p, mmu-miR-466g, mmu-miR-466h-3p, mmu-miR-466i-3p, mmu-miR-466i-5p, mmu-miR-466k, mmu-miR-466l-3p, mmu-miR-466l-5p, mmu-miR-466m-3p, mmu-miR-466n-3p, mmu-miR-466o-3p, mmu-miR-466p-3p,
mmu-miR-466p-5p, mmu-miR-466q, mmu-miR-467a-5p, mmu-miR-467f, mmu-miR-467g, mmu-miR-483-5p, mmu-miR-487b-3p, mmu-miR-489-3p, mmu-miR-491-5p, mmu-miR-503-5p, mmu-miR-505-5p, mmu-miR-5101, mmu-miR-511-3p, mmu-miR-511-5p, mmu-miR-5113, mmu-miR-5114, mmu-miR-5119, mmu-miR-5124a, mmu-miR-5125, mmu-miR-5127, mmu-miR-5128, mmu-miR-5133, mmu-miR-5135, mmu-miR-539-3p, mmu-miR-541-5p,
mmu-miR-546, mmu-miR-574-5p, mmu-miR-590-3p, mmu-miR-665-3p, mmu-miR-669b-5p, mmu-miR-669c-3p, mmu-miR-669f-3p, mmu-miR-669i, mmu-miR-669j, mmu-miR-669m-3p, mmu-miR-674-5p, mmu-miR-692, mmu-miR-695, mmu-miR-697, mmu-miR-706, mmu-miR-709, mmu-miR-712-5p, mmu-miR-717, mmu-miR-741-3p, mmu-miR-743a-3p, mmu-miR-743b-3p, mmu-miR-758-3p, mmu-miR-759, mmu-miR-760-5p, mmu-miR-7a-1-3p,
mmu-miR-7a-2-3p, mmu-miR-7a-5p, mmu-miR-7b-5p, mmu-miR-873a-5p, mmu-miR-875-5p, mmu-miR-876-5p, mmu-miR-877-5p, mmu-miR-878-5p, mmu-miR-882, mmu-miR-9-5p, mmu-miR-92a-2-5p, mmu-miR-98-5p

microRNA set: Influenza A
